Organism: Homo sapiens
Source: ChEA3 tissue library, other lower GI
Content: genes co-expressed with the factor in samples of this tissue

Co-expressed genes (300):
PCDHB13, ZNF121, ZNF426, PROX2, GTPBP10, RP11-437B10.1, RP11-47I22.4, ZNF470, RUFY2, CEP295, NKIRAS1, EFCAB6, LHFPL5, PBRM1, ANGEL2, SCAF11, HOOK3, NEMP2, BLZF1, PCNX4, CNTF, IPO7P2, NSD3, PIBF1, ZNF699,
ZNF626, ZYG11B, ST8SIA5, CACNB4, IFT88, AGO3, ICE2, ZNF268, PUS7L, RFTN2, GRIK2, ZNF285, CFAP69, SPATA6, LDHAL6CP, ZNF737, WDR3, ANKRD46, POLQ, BDP1, RP11-474D14.2, SCAI, CATSPERT, ZNF594, RP11-213G2.3,
GPR83, ZNF141, TLL2, THOC2, RP11-313J2.1, PHC3, ZNF235, PTPN4, RP11-686D22.7, MRE11, HACE1, RP11-522B15.6, DPY19L1P1, KCNMB3, LINS1, PCM1, AKAP10, FBXO33, RUFY3, S100PBP, ANKRD45, ZNF264, ZNF280D, GPR137C, PAPOLG,
MTMR7, KIAA0586, ZNF451, ACSM2B, ZNF790, ZNF292, ABI2, ZNF623, NPHP3, ZNF136, ANKRD12, GGNBP1, ATAD5, MPHOSPH9, ODF2L, ZNF471, STAU2, TRIM13, REST, ABRAXAS1, ZFP14, TAS2R14, TRIM33, SUSD5, DNTTIP2,
KCNV1, ZNF100, ZNF257, OR11A1, ARID4B, RP11-629F19.1, RIF1, SP4, FZD3, AC124914.3, RP11-274B21.1, TEX35, ASB4, ZNF37A, KMT2E, VIRMA, ATRX, METTL14, HTRA4, CTDSPL2, KIF2A, EMSY, CEP97, ZNF195, HERC4,
USP37, ACVR2B, COX18, ZNF37BP, ZNF253, LCLAT1, TYW5, SYCP1, AC073052.1, PHIP, RO60, BRCA2, ZNF621, ALG13, TCAIM, ZNF84, ZNF562, SUV39H2, AP005901.1, AL596220.1, ZBTB37, TECRL, ZNF480, ATXN3, ZNF709,
BOD1L1, ZNF667, EEF1AKMT2, PHF20L1, DZIP3, ZIK1, AKAP11, LECT2, TAF2, ZNF43, PPIP5K2, CPN2, QTRT2, PIAS2, KLHL7, CEP128, SENP2, AP000866.1, PTBP2, RP11-749H20.3, UGGT2, RYKP1, WDR5B, TAS2R64P, ZMYM1,
TRIP11, ZNF606, MLH3, CDH12P2, KTN1, GPR180, EIF4E, CRYZP1, CEP83, NAA35, TMC2, RBBP8, CNTN5, ERGIC2, SENP6, AP002962.1, OMA1, ZNF234, ZNF844, ZNF441, CLOCK, ATR, WFDC11, RBAK, EIF4A2P2,
TRPM7, MDM4, ZNF148, N4BP2L2, ZNF260, FAM151B, THAP6, KANSL1L, CEP78, MRPL42, ZFC3H1, CNOT7, ZNF780A, USP45, ZNF660, RFX3, CDC27, TRIM23, CCP110, PRMT3, PHF14, NBN, GCSAML, B3GAT1, ZKSCAN1,
ZNF175, CCNT1, SGTB, SMC6, PARP11, TRPS1, ZPBP2, VEZT, CTD-2554C21.2, TMEM106B, IGFL2, PALM2AKAP2, ZNF484, DOCK7, C6orf163, DNAH14, NPAT, ZNF638, BRD10, RBBP9, TAS2R31, NDUFAF6, WHAMMP2, TAF1B, CCDC138,
RP11-536C10.3, ZNF420, VNN3P, ZMYM2, ZNF254, MTAP, ZFYVE16, BCLAF1, SMC5, B3GALNT2, PAWR, SRSF12, ZNF616, TOGARAM1, SLC30A6, UBR3, GMPS, RP13-228J13.5, DELEC1, DNM1L, ZNF430, ZNF41, EVI5, ZGRF1, ZNF81,
CEP85L, LRP6, MATR3, CACUL1, NAA25, CLHC1, CPAP, USP8, ZNF678, PPP1R9A, DYNC2H1, HBS1L, GSTCD, HECTD2, MED17, MMS22L, SUZ12, PIK3C3, RP11-342L8.2, ZNF493, APPBP2, KRR1P1, TPR, RP11-780M14.1, ZZZ3

Transcription factor: ZNF221 (zinc finger protein 221)
